Cell type: Tex_rogenitors, Spleen
Species: Mus musculus
Database: singleCellBase
Papers: Trib1 regulates T cell differentiation during chronic infection by restraining the effector program
Tissue: Spleen

Markers, PMID 32150623 (7):
- Cd8
- Cxcr5 (C-X-C motif chemokine receptor 5)
- Gzmb (granzyme B)
- Pdcd1 (programmed cell death 1)
- Tbx21 (T-box 21)
- Tcf7 (transcription factor 7, T cell specific)
- Tox (thymocyte selection-associated high mobility group box)
